GLRX2 (Homo sapiens): relations recorded in curated interaction databases

GLRX2 interacts with BAG3 (BioGRID) [PMID 23824909]; CYCS (BioGRID) [PMID 26344197]; DCXR (IntAct/BioGRID) [PMID 32296183]; ELF5 (IntAct/BioGRID) [PMID 32296183]; FBXO7 (BioGRID) [PMID 27503909]; GPX4 (BioGRID) [PMID 26344197]; MDH2 (BioGRID) [PMID 26344197]; PITPNB (BioGRID) [PMID 26344197]; SFXN1 (IntAct/BioGRID) [PMID 29568061]; TXNRD1 (BioGRID/HPRD) [PMID 14676218]; ZRANB1 (BioGRID) [PMID 35944360].